Neuron, Cerebrospinal fluid
Homo sapiens, CellMarker 2.0

Cell Ontology: CL:0000540
Papers: Proteomic analysis of cerebrospinal fluid extracellular vesicles reveals synaptic injury, inflammation, and stress response markers in HIV patients with cognitive impairment. Journal of neuroinflammation 2019 (PMID 31805958) | Mesenchymal stem cell-derived neural progenitors in progressive MS: Two-year follow-up of a phase I study. Neurology(R) neuroimmunology & neuroinflammation 2020 (PMID 33277427)
Tissue: Cerebrospinal fluid
Condition: normal

Marker genes (10):
- NRXNs: experiment (PMID 31805958)
- SNAP91 (synaptosome associated protein 91): experiment (PMID 31805958)
- NFASC (neurofascin): experiment (PMID 31805958)
- NCAMs: experiment (PMID 31805958)
- Nestin: review (PMID 33277427)
- NPTN (neuroplastin): experiment (PMID 31805958)
- SYN1 (synapsin I): experiment (PMID 31805958)
- L1CAM (L1 cell adhesion molecule): experiment (PMID 31805958)
- NPTXs: experiment (PMID 31805958)
- NRCAM (neuronal cell adhesion molecule): experiment (PMID 31805958)
